regulation of protein kinase C signaling
Macaca mulatta, Gene Ontology annotations

Any process that modulates the frequency, rate, or extent of a series of reactions, mediated by the intracellular serine/threonine kinase protein kinase C, which occurs as a result of a single trigger reaction or compound.

Identifier: GO:0090036
Parent terms: is a regulation of intracellular signal transduction
Regulates: regulates protein kinase C signaling
Child terms with annotated genes: positive regulation of protein kinase C signaling (3); negative regulation of protein kinase C signaling (1)
Aspect: biological process
Evidence codes: IEA electronic annotation

Genes annotated directly (1):
- AKAP12 (A-kinase anchoring protein 12): involved in, IEA

Further genes annotated to more specific terms (4):
DGKQ CD40 HSPB1 EGFR
